# DCAF15

Organism: Homo sapiens
Source: miEAA, NPInter mature

microRNAs (8):
hsa-miR-3180-3p, hsa-miR-4270, hsa-miR-1234-3p, hsa-miR-639, hsa-miR-3198, hsa-miR-3196, hsa-miR-98-5p, hsa-miR-4309
